# atrial heart septal defect 2

Organism: Mus musculus
Source: Alliance of Genome Resources disease annotations
Evidence codes: IEA electronic annotation; TAS traceable author statement

An atrial heart septal defect type 2 that has material basis in heterozygous mutation in the GATA4 gene on chromosome 8p23.

Associated genes (1):
- Gata4 (GATA binding protein 4): implicated, TAS (Gata4<tm1Grg>) PMID:22589735 | implicated via orthology, IEA based on GATA4 (Hsa)

Identifier: DOID:0110107
Synonyms: ASD2; Atrial Septal Defect 2
Parent terms: is a autosomal dominant disease; is a atrial heart septal defect
